Organism: Homo sapiens
Source: ChEA3 tissue library, prostate
Content: genes co-expressed with the factor in samples of this tissue

Co-expressed genes (300):
SRP54-AS1 NKAPP1 AC016582.2 CASP8AP2 AC000095.12 RP11-1223D19.1 HSFY2 ZFP92 RP11-402G3.3 RP11-529H20.3 INHCAP CSPG4P5 MISFA CCL27 TSSK1B CTD-2313N18.7 RP1-37E16.12 PGBD4P3 RPL23AP51 DEFB109B GPR79P TMEM247 AC025263.3 PARP4P3 GLUD1P6
REG3A RP11-586K12.13 RP3-370M22.8 RP11-697N18.3 RP11-343C2.7 RP5-937E21.8 DEFB109D AC073135.8 CICP6 OR2A1 RP11-15B24.3 ALPI CLDN34 XX-FW81066F1.2 RP11-157L3.6 PPP1R2P1 RP11-433C9.3 ANKRD18CP RP11-303G3.6 RP11-605P22.1 CSH1 PFN1P3 RP11-192I24.1 AC055876.1 DEFB131A
CDX1 AC004381.8 GS1-124K5.8 RP1-172N19.1 RP11-403I13.4 RP11-382B18.5 RP11-481L19.3 RP11-403P17.5 RP11-506K19.1 ENPP7P4 RP11-407P15.1 BMS1P21 RP11-536C10.20 RP11-23J9.6 OR6E1P SIGLEC22P RP11-402G3.5 BMS1P7 IGKJ2 TRGV1 GOLGA8M SIGLEC6 WFIKKN2 RP11-215A19.2 RP11-1221G12.2
GS1-600G8.4 CTD-2285G11.1 RP13-228J13.10 LDC1P RP11-145E5.5 AC007228.8 CSH2 ADH1A ARSLP1 EEF1DP2 CTD-2547E10.6 PGA5 GS1-259H13.13 SAA2-SAA4 BPIFB9P RP11-141C7.5 RAB40AL GIMD1 RP4-614O4.11 RP13-33H18.1 PRSS51 MRPL42P4 OR8T1P AC093063.2 AC090774.2
FAM238A LINC00674 ANKRD62P1 AP005242.1 SMURF2P1 HCG27 SMIM2 GOLGA2P2Y ANKFN1 RP11-23J9.7 DEFB109A RP13-210D15.4 CTD-2649C14.1 RBMY2BP RPS21P4 AC005779.2 IDI2 ULK4P1 RP11-236F9.2 NCOR1P1 RP11-55J15.2 RP11-141C7.2 RP11-342A23.1 RP11-123K3.4 SPDYE18
RP11-100G15.10 CD99P1 RP13-210D15.9 CTXN2 RP11-885B4.2 FAM74A3 RP11-77K12.5 RP11-727A23.8 RPL23AP53 IL21 RP11-73B2.6 RP11-403F21.4 CTD-2104P17.1 RP11-69H7.2 RP11-508N22.9 RP11-474N8.9 RP11-392E22.5 IDSP1 MRPL35P3 CR848007.2 RP11-844P9.2 TRGV5 ZBTB32 ZNF512 AP002884.2
CHST4 RP11-193F5.4 RP11-212P7.1 BCRP7 ENPP7P1 OR7E101P ENPP7P7 CYP4A26P PLGLB2 UGT2A3 BMS1P3 MTTP AC023908.1 ENDOU ULK4P2 RP4-809F18.1 RP11-369J21.13 RP11-182J1.14 ANTXRLP1 CLCP1 AC010642.2 ESRRAP2 CADM3 UBE2Q2P6 MRPS31P4
FIGNL2 RP11-795F19.5 CTD-2666L21.1 OR7E12P KLF17P2 UBE2Q2P11 GPAA1P1 IFITM4P ABCB1 RFPL1 RP11-113C12.4 RP11-536C10.12 LGALS17A IGKJ1 OR5BT1P RP11-330M2.4 AL365273.1 ZBTB45P1 ZNF705A PPP1R2P4 RP11-206L10.8 MIPEPP3 RP11-64D22.5 PYY2 CLEC19A
RPSAP41 TSTD3P SPTLC1P1 ENPP7P3 SIGLEC14 AC108938.5 KRT8P47 RPL23AP52 YTHDF3 RP11-727A23.1 FAM187B2P ATXN3L NPM1P23 ADGRE1 ADGRG3 TBC1D26 AC093724.2 RP11-505K9.4 FGF10 OR9K1P PTP4A1P6 C5orf67 XXBAC-BPG181B23.6 RP11-98L5.5 FAM90A2P
RP11-119D9.4 GOLGA8O RP11-551L14.8 RP11-848P1.9 ZCCHC18 TEX21P AC092835.2 IMPA1P1 CYP2G1P C3orf85 HOXA6 DCP1A RP11-214K3.25 ATE1OSP FAM86KP ACOT6 RP11-81A22.5 TCP10L RP11-343C2.9 PKD1L3 NME2P1 PTCHD3P1 HLA-DRB6 WASHC2FP RP11-346J10.2
OR5E1P DMBT1 CTB-161M19.2 PCBP2 FDPSP7 REP15 UBE2Q2P16 RP11-404P21.9 DASS-23B5.1 TSSK2 RP11-553K23.2 HCG22 MOXD2P CCDC175 RP11-741G21.1 SLC6A21P GS1-114I9.3 OR5BK1P ACKR5 LGALS9DP CICP4 AGAP13P GRIFIN CCDC33 RP11-266K4.1
OR52V1P RPL13P6 TPTE2P5 HMGB3P20 OR5AH1P RP11-100G15.12 TSGA13 FAM91A3P BP-2171C21.2 FAM86FP NFATC3 TCAF2P1 RPL23AP11 RP11-340E6.1 SEPTIN7P6 RP11-848G14.2 MALRD1 TRDC GCSHP3 RP11-166N6.3 SCAMP1 ENPP7P2 CALHM6 GUCY2C HMGN2P27

Transcription factor: ZNF718 (zinc finger protein 718)
